Disease: multiple mitochondrial dysfunctions syndrome 10
Species: Homo sapiens
Database: Alliance of Genome Resources disease annotations
Description: A multiple mitochondrial dysfunctions syndrome characterized by proximal and axial muscle weakness, fluctuating creatine kinase elevation, respiratory insufficiency and central nervous symptoms, including learning difficulties and neurobehavioral comorbidities, that has material basis in compound heterozygous mutation in the CIAO1 gene on chromosome 2q11.
Identifier: DOID:0070737
Synonyms: MMDS10
Parent terms: is a autosomal recessive disease; is a multiple mitochondrial dysfunctions syndrome
Evidence codes: IAGP association of genotype and phenotype

Associated genes (1):
- CIAO1 (cytosolic iron-sulfur assembly component 1): implicated, IAGP
